# positive regulation of embryonic development (GO:0040019)

Organism: Homo sapiens
Source: miEAA, GO Annotations indirect mature

microRNAs (324):
hsa-let-7b-5p, hsa-miR-1-3p, hsa-miR-103a-3p, hsa-miR-106a-5p, hsa-miR-106b-5p, hsa-miR-10a-3p, hsa-miR-10a-5p, hsa-miR-10b-5p, hsa-miR-1185-1-3p, hsa-miR-1185-2-3p, hsa-miR-1207-5p, hsa-miR-1227-5p, hsa-miR-1236-5p, hsa-miR-124-3p, hsa-miR-125a-5p, hsa-miR-126-5p, hsa-miR-1264, hsa-miR-1265, hsa-miR-127-5p, hsa-miR-1277-5p, hsa-miR-128-1-5p, hsa-miR-128-2-5p, hsa-miR-1290, hsa-miR-1295b-3p, hsa-miR-1301-3p,
hsa-miR-1321, hsa-miR-133a-3p, hsa-miR-134-5p, hsa-miR-1343-5p, hsa-miR-139-3p, hsa-miR-141-3p, hsa-miR-143-3p, hsa-miR-1470, hsa-miR-149-3p, hsa-miR-151a-3p, hsa-miR-152-3p, hsa-miR-15a-5p, hsa-miR-15b-5p, hsa-miR-16-5p, hsa-miR-17-5p, hsa-miR-181a-5p, hsa-miR-1827, hsa-miR-185-5p, hsa-miR-186-5p, hsa-miR-187-3p, hsa-miR-190a-3p, hsa-miR-1914-3p, hsa-miR-193b-3p, hsa-miR-195-5p, hsa-miR-196a-5p,
hsa-miR-196b-3p, hsa-miR-199a-3p, hsa-miR-200a-3p, hsa-miR-203a-3p, hsa-miR-205-5p, hsa-miR-2053, hsa-miR-206, hsa-miR-20a-5p, hsa-miR-20b-5p, hsa-miR-21-5p, hsa-miR-2110, hsa-miR-223-5p, hsa-miR-2278, hsa-miR-2467-3p, hsa-miR-26b-5p, hsa-miR-297, hsa-miR-299-3p, hsa-miR-29b-3p, hsa-miR-302a-3p, hsa-miR-302b-3p, hsa-miR-302c-3p, hsa-miR-302c-5p, hsa-miR-302d-3p, hsa-miR-302e, hsa-miR-30a-3p,
hsa-miR-30a-5p, hsa-miR-30b-5p, hsa-miR-30c-5p, hsa-miR-30d-3p, hsa-miR-30d-5p, hsa-miR-30e-3p, hsa-miR-30e-5p, hsa-miR-3118, hsa-miR-3125, hsa-miR-3128, hsa-miR-3136-5p, hsa-miR-3150a-3p, hsa-miR-3151-5p, hsa-miR-3154, hsa-miR-3161, hsa-miR-3164, hsa-miR-3167, hsa-miR-3175, hsa-miR-3179, hsa-miR-3180-5p, hsa-miR-3184-3p, hsa-miR-3184-5p, hsa-miR-3199, hsa-miR-3202, hsa-miR-324-5p,
hsa-miR-329-3p, hsa-miR-335-5p, hsa-miR-34a-5p, hsa-miR-3612, hsa-miR-3617-5p, hsa-miR-362-3p, hsa-miR-3622a-5p, hsa-miR-3650, hsa-miR-3652, hsa-miR-3688-3p, hsa-miR-3689a-5p, hsa-miR-3689b-5p, hsa-miR-3689d, hsa-miR-3689e, hsa-miR-3689f, hsa-miR-369-3p, hsa-miR-3692-5p, hsa-miR-372-3p, hsa-miR-373-3p, hsa-miR-374a-5p, hsa-miR-374b-5p, hsa-miR-3914, hsa-miR-3916, hsa-miR-3924, hsa-miR-3928-3p,
hsa-miR-3928-5p, hsa-miR-3929, hsa-miR-3941, hsa-miR-3942-3p, hsa-miR-410-3p, hsa-miR-423-5p, hsa-miR-4257, hsa-miR-4270, hsa-miR-4271, hsa-miR-4306, hsa-miR-431-5p, hsa-miR-4325, hsa-miR-4423-3p, hsa-miR-4430, hsa-miR-4434, hsa-miR-4439, hsa-miR-4441, hsa-miR-4443, hsa-miR-4447, hsa-miR-4450, hsa-miR-4455, hsa-miR-4457, hsa-miR-4472, hsa-miR-4475, hsa-miR-4476,
hsa-miR-4478, hsa-miR-4490, hsa-miR-4495, hsa-miR-4499, hsa-miR-4505, hsa-miR-450a-1-3p, hsa-miR-4510, hsa-miR-4513, hsa-miR-4515, hsa-miR-4516, hsa-miR-4524b-3p, hsa-miR-4534, hsa-miR-4639-5p, hsa-miR-4643, hsa-miR-4644, hsa-miR-466, hsa-miR-4668-5p, hsa-miR-4672, hsa-miR-4688, hsa-miR-4717-3p, hsa-miR-4717-5p, hsa-miR-4720-5p, hsa-miR-4725-3p, hsa-miR-4728-5p, hsa-miR-4731-5p,
hsa-miR-4736, hsa-miR-4739, hsa-miR-4751, hsa-miR-4755-3p, hsa-miR-4756-5p, hsa-miR-4763-3p, hsa-miR-4764-5p, hsa-miR-4772-3p, hsa-miR-4789-3p, hsa-miR-4789-5p, hsa-miR-4795-3p, hsa-miR-4799-3p, hsa-miR-4802-5p, hsa-miR-484, hsa-miR-486-3p, hsa-miR-489-3p, hsa-miR-491-5p, hsa-miR-500a-5p, hsa-miR-501-3p, hsa-miR-501-5p, hsa-miR-5011-5p, hsa-miR-502-3p, hsa-miR-503-5p, hsa-miR-504-5p, hsa-miR-511-3p,
hsa-miR-5194, hsa-miR-5195-5p, hsa-miR-519a-3p, hsa-miR-519b-3p, hsa-miR-519c-3p, hsa-miR-519d-3p, hsa-miR-520a-3p, hsa-miR-520b-3p, hsa-miR-520c-3p, hsa-miR-520d-3p, hsa-miR-520e-3p, hsa-miR-520f-3p, hsa-miR-526b-3p, hsa-miR-548ao-5p, hsa-miR-548ax, hsa-miR-551b-5p, hsa-miR-552-5p, hsa-miR-556-3p, hsa-miR-5580-3p, hsa-miR-5582-5p, hsa-miR-5586-3p, hsa-miR-5588-5p, hsa-miR-5589-3p, hsa-miR-5589-5p, hsa-miR-561-5p,
hsa-miR-562, hsa-miR-567, hsa-miR-5680, hsa-miR-5692b, hsa-miR-5692c, hsa-miR-5700, hsa-miR-5703, hsa-miR-5787, hsa-miR-586, hsa-miR-587, hsa-miR-596, hsa-miR-599, hsa-miR-603, hsa-miR-605-5p, hsa-miR-6083, hsa-miR-6085, hsa-miR-609, hsa-miR-6124, hsa-miR-6127, hsa-miR-6129, hsa-miR-613, hsa-miR-6130, hsa-miR-6133, hsa-miR-615-3p, hsa-miR-641,
hsa-miR-650, hsa-miR-6512-3p, hsa-miR-656-3p, hsa-miR-6716-5p, hsa-miR-6720-5p, hsa-miR-6731-5p, hsa-miR-6738-5p, hsa-miR-6742-5p, hsa-miR-6746-5p, hsa-miR-6753-5p, hsa-miR-6754-5p, hsa-miR-6760-5p, hsa-miR-6761-5p, hsa-miR-6762-5p, hsa-miR-6763-5p, hsa-miR-6770-5p, hsa-miR-6772-5p, hsa-miR-6776-5p, hsa-miR-6780b-5p, hsa-miR-6781-5p, hsa-miR-6783-5p, hsa-miR-6785-5p, hsa-miR-6796-3p, hsa-miR-6796-5p, hsa-miR-6799-5p,
hsa-miR-6805-5p, hsa-miR-6806-3p, hsa-miR-6813-5p, hsa-miR-6820-3p, hsa-miR-6825-5p, hsa-miR-6830-5p, hsa-miR-6845-5p, hsa-miR-6847-5p, hsa-miR-6849-3p, hsa-miR-6851-5p, hsa-miR-6855-3p, hsa-miR-6857-3p, hsa-miR-6857-5p, hsa-miR-6859-5p, hsa-miR-6867-5p, hsa-miR-6868-5p, hsa-miR-6873-5p, hsa-miR-6876-5p, hsa-miR-6878-5p, hsa-miR-6881-5p, hsa-miR-6883-5p, hsa-miR-6884-3p, hsa-miR-6887-3p, hsa-miR-6888-5p, hsa-miR-7150,
hsa-miR-7515, hsa-miR-759, hsa-miR-762, hsa-miR-7844-5p, hsa-miR-7848-3p, hsa-miR-7854-3p, hsa-miR-7855-5p, hsa-miR-8052, hsa-miR-8080, hsa-miR-8082, hsa-miR-8083, hsa-miR-8085, hsa-miR-8485, hsa-miR-873-3p, hsa-miR-873-5p, hsa-miR-876-5p, hsa-miR-877-3p, hsa-miR-9-5p, hsa-miR-922, hsa-miR-92a-2-5p, hsa-miR-92a-3p, hsa-miR-93-5p, hsa-miR-939-5p, hsa-miR-98-5p
